Factor: ZC3H4 (zinc finger CCCH-type containing 4)
Organism: Homo sapiens
Source: ChIP-Atlas target genes
Method: ChIP-seq peaks within 1 kb of the transcription start site, averaged over public experiments; at most 1,000 genes are listed

Genes ranked by mean peak score (1000):
MTRNR2L2 NPAS4 MTRNR2L8 IQSEC3 XKR7 KLF6 H2BC5 H1-4 WDR74 H2BC11 H2AC11 HTR5A POLDIP3 H4C3 H4C12 H1-2 H3C15 H3C14 H2AC19 H2AC18 H2BC21 H2AC20 KMT2E H2AC21 USP48
H4C4 H4C11 H3C2 H2BC4 H2AC6 TMEM14C H4C15 H4C14 HNRNPA3 EIF1 ERRFI1 HNRNPA1 CBX5 GLRA1 NFYC SIRT4 EPHA10 H4C2 TTI2 ARSB COX20 H4C5 ZSCAN31 SLC7A11 CELSR3
PANK1 CPLX2 H2BC8 H2AC8 C12orf57 DDX5 FUS SNAPC5 H2BC17 H2AC17 ZC3H10 ZC3H6 METTL8 DCAF17 UNK MST1 L1CAM CYB5R4 ZFC3H1 THAP2 MLLT10 CCNL1 GABPA ATP5PF ZNF497
TOB1 RAB37 SAV1 LUC7L2 INTS6 ATF4 PPIA SP3 H4C16 MMADHC PHF10 PPM1A C5orf15 UBE2D3 KIF27 TANK CALM2 ZFAND5 CACYBP C11orf65 H4C8 H2BC18 MSL2 ERAP1 TUBA1C
MCRIP1 H2BC13 H2AC13 RBM3 TMEM242 TBC1D5 H3C4 PA2G4 SUPV3L1 MDM2 RBM12 CPNE1 TOB2 SRSF6 USPL1 HMGB1 SRSF2 MFSD11 STK40 FMC1-LUC7L2 FMC1 USP3 H3C13 HECTD1 MRPL40
HIRA SCFD1 EGR1 NRL DCAF11 ING5 REV3L ZBTB25 ZBTB1 BARHL1 AMD1 GART NFIL3 RERE CDK19 SST BTG1 TUBA1B GPANK1 CSNK2B PTPRA NUP214 ZC3H4 RPTOR HSPA5
SRCAP PCBP1 LOC730183 TTC3 PIGP H3C3 CIRBP THNSL1 FGGY CHPT1 ID1 BORCS5 RBCK1 PDE7A NCOA7 SERF2 CDK13 H2BC15 H2AC15 SRSF7 MYLIP DDIT3 NFE2L2 FER UBXN4
NUBP1 BACH1 EEF1A1 DNAJB4 EIF4G2 WSB1 LRIF1 UBQLN1 SPATA1 THRB CLIC1 SRSF5 DCAF8 EAPP HMMR SNAP25 CD68 BCLAF1 HEMK2 OCIAD1 TGOLN2 SCAF8 RMND5A CAMK2D PRDX1
MTHFD2 IRF2BP2 CFAP418 H1-5 H2AC12 GADD45A SMG7 RETREG2 CNPPD1 CDKN1A PRPF38B ZNF217 HDAC4 H2BC14 H2AC14 CREB3L2 PCMTD1 MORF4L2 ZNF598 E2F3 ARL6IP1 FLOT1 ZFP36L2 ACYP2 CTDSPL
PNRC2 JADE1 MAT2A RNF213 YTHDC1 PCBP2 ERCC1 ELOB EHBP1 TCAIM TTC32 PHLDA1 MIA2 EPM2A UCHL5 RO60 CBLL1 ATP2C1 RGPD2 RGPD1 D2HGDH ENOSF1 HSPA4 PCIF1 HNRNPH1
COX18 GET4 SFT2D3 ZNF133 RAD50 POLR3E TRMO MYC ATF3 SRSF10 HNRNPF HEXIM2 DRC8 POU2F1 MAPK8IP2 PIK3R3 DHX9 NUDCD2 H2BC7 H2AC7 DARS1 ATF2 MRPS35 SIRT5 LHFPL5
INTS2 ERCC6L2 ZNF3 POLR2J3 ATXN2 WRAP53 FBXL17 EXOSC9 XRCC5 SPOP MLLT6 CTNNB1 PHAF1 DDX3X ZCCHC7 PHF14 ARID2 ADGRF3 YBX1 THUMPD1 SSU72 PHOSPHO2 CFAP210 TLE3 MAD2L1
PBLD HNRNPH3 GOLGB1 ZNF274 IER5 HEATR5A MPC2 DCAF6 MARCHF7 TFB1M KBTBD3 AASDHPPT UBXN8 SLC25A13 SCRT1 SRSF1 RPL15 RNF130 PABPN1 NKIRAS1 KANSL1 UBE2M NUP62 IL4I1 ATF5
AP1AR UAP1 NXF1 DTD2 BAZ2B SH3GLB1 NSFL1C PCYT2 HNRNPDL H2BC12 ZFAND2A EIF4E ERBIN PIGF CRIPT UGT2B10 HNMT CAPRIN1 ZBTB4 POLR2A CHGB SLC25A28 CCDC91 ASPSCR1 SEC61G
WDR27 C6orf120 BLOC1S5 ZBTB35 ING3 CHD1 ZNF143 RBM12B SETD5 BMP4 MAD2L1BP GTPBP2 GOLPH3 MTRFR ST7L CAPZA1 AIG1 BCL2L13 ARID1B RUNX1 CNOT2 SOD2 CETN3 GPSM3 NBPF1
JMJD1C SF3A3 P4HA1 RNF146 DHRS2 ARHGAP35 TOR1AIP1 RPL5 RTL10 GNB1L CCT2 RSRP1 ALDH3A2 UNC80 PCNA FNIP1 CDKN2AIP NUDC LRRC61 ACTR3C ALDH16A1 HNRNPA2B1 SLC26A1 SKIDA1 NUF2
POLG2 CSE1L RPL9 LIAS TXNDC11 NEK1 YES1 USO1 TP53 ADK WDR26 TRIM52 HIPK3 C6orf62 LTV1 PMS2 AIMP2 ROCK2 PLA2G6 DMTF1 PSMG1 PPM1D TAPT1 SLC25A32 RB1CC1
PHC2 DCAF13 MED23 BTF3L4 UBN2 TAMM41 SETD9 ZNF343 ZFAND3 TUBGCP3 LMNB1 ARF4 MRPL53 SECISBP2 TRIM27 STMP1 STMN3 RANBP2 WTAP GLS FOXQ1 ENOPH1 KRABD2 BCAR3 FAM53C
CDC25C OXNAD1 DPH3 STX16 NOL7 DSTYK RICTOR CKS2 TMEM69 RPRD2 SYNRG SUPT3H MDM4 UTP11 GSAP CD2AP TAF1D GDI2 CPPED1 BKGD RTN4 DDX59 ZBTB44 UGP2 GAGE2C
GAGE2B GAGE2A OARD1 NFYA KLHDC2 H2BC3 CBR4 N4BP2 KIAA1958 PIP4K2B COASY MRPL44 GPRC5C EFNA1 MGAT1 IFRD1 TRA2B UPF3A H2AC4 SRRM2 ETV4 PRKRA PJVK ITPRID2 ZNF596
GGNBP2 TRPC1 NDC80 METTL4 DNAH14 BIRC6 PRMT2 ZFP1 STXBP3 REEP3 CLTCL1 TENT4A DLAT BTF3 MTF2 TP53I3 SCAF1 FNBP4 DDX19B AARS1 ZNF518A UBR2 MTR DSC2 RBM7
C11orf71 PRPF40A MPHOSPH10 BRD2 ARL6IP6 UFL1 STRN3 AP4S1 RMI1 MATR3 HNRNPK ETFB TSEN15 PRRC1 FBXO31 WASHC2C NADK2 AFF1 ZNF398 MAP1LC3B H2AC16 RAD23A COBLL1 TRIM44 PLD1
NET1 HIPK1 ATP2A2 SMLR1 PEG10 PPIG MRPL48 H3C10 DDX6 TSPYL1 NXT1 MXD1 LSM14A DSE FAM185A TGIF1 HSP90AB1 CCDC146 PHIP MTFR2 GABPB1 ZBED5 UCKL1 CRPPA CAP1
ABHD14B ABHD14A-ACY1 ABHD14A SF3B4 FN1 ARIH1 SNRPB PPM1G ATF1 STMN1 RPS5 ACBD6 SERPINF1 UBIAD1 DYNLT2 ERMARD ATG10 NOP58 TRMT10A SEC23A MTTP LDAH HPCA SLC22A4 MRPL21
IGHMBP2 TMBIM6 SLC35F5 NAT10 NUCKS1 SLC16A6 DHX40 ARSG XPOT MOB4 EFHC1 RASSF1 PSMC6 ASXL2 RPS3A LRP8 GTF3C2 PPP1R12A RPL6 TRIM24 MST1L FASTKD4 SLC38A2 RANBP9 PIGW
MYO19 TSLIG1 RBBP4 HSPA1B HNRNPUL1 ANXA4 UBC SLC39A10 EIF4A2 ZNF800 KANSL1L GMCL1 CEP85 TMEM217 TBC1D22B RFX3 NDUFAF5 ESF1 ESCO1 MTIF2 MAGEF1 TXNDC12 FBXO4 DYNC1I2 DDX21
ZNG1E SFPQ SEPTIN7 INO80 CALM1 ANLN MLH1 HS3ST2 GJA10 EPM2AIP1 DCP1A ZNF425 MRPS30 SP2 RAD52 HEXIM1 SDCBP2 NABP1 ZNF292 SPATC1L PRORP PPP2R3C AKR1A1 UBE2Q1 H1-10
NBN KANSL3 HERPUD1 CISD2 PRKACB ASCC1 ANAPC16 TRDMT1 C1GALT1 WDR36 UBE2K TBC1D19 AP3S2 WDR4 H4C9 EIF2D ZNF165 YWHAG LRRC8B NARF L3HYPDH JKAMP C1orf174 SNX5 MGME1
KCTD2 ATP5PD STT3A RINT1 IFNAR1 CSDE1 AHI1 ZNF687 WARS2 TXN2 SLC25A3 NDUFV3 CCNI INTS12 GSTCD C18orf32 SUMF2 MARCHF8 MAN1A2 KLHL21 GZF1 GTPBP6 TM9SF1 POLE4 HAPSTR1
FAM133B ACSL3 TGFBR2 JUND CHCHD3 JADE2 FST RPLP1 ERGIC1 ZNF219 ZCWPW1 NUP153 MEPCE EIF4A1 HNRNPR TRAPPC12 AGBL3 ZNF843 UBTD1 MMS19 ZNF33A WDR33 SYNGR4 SNRNP200 PKP4
NFAT5 DDX42 CCDC47 TRIB3 SIAH1 PPIF B4GALT3 POLR1H POGLUT3 LAPTM4A KATNA1 GPBP1L1 ZNG1C CCDC88A TMED10 OGDHL KAT7 MRPL39 CRADD CITED2 ZNF451 TEFM PSPH CCL15 NPM1
DLX1 TMEM116 HECTD2 ERP29 CCDC59 RBM28 NSUN6 USP10 EED LRRC37A3 GMEB2 VPS26C NCOA5 MAPK6 CEP295 WDR43 GTF2H2 HSDL2-AS1 ARHGAP12 ZNF391 TRMT1L SWT1 ATP5F1E ANKRD36 TVP23B
STT3B GOSR2 CPNE9 ZNF250 STAT3 SPHK1 NAGK ADARB1 ZCWPW2 KAT6A DHRS4 AZI2 AFF4 ABCB6 MXI1 SERBP1 RPL26L1 RPL24 CLTC ARRDC3 SPAG9 LIMS1 ALDOA ZNF326 PHB2
HES3 COX7C UBE2B MTHFS HNRNPA0 CDKL3 UGDH EXOC7 CUL5 CREBZF ANKRD36C SPIDR TMEM18 FBXO38 DSN1 ANO10 ABHD5 MCEE ERBB3 USP14 PPIP5K2 KLHL32 GIN1 FANCC CDK5RAP3
SMCHD1 MAZ WASHC2A RBMXL1 PEX3 KYAT3 DYRK1A COMT ADAT2 RNF220 KBTBD2 PHF19 ELF2 CD320 C1orf53 VAMP5 UBE2R2 SKP1 PELI1 NIPSNAP1 JPT1 IMMP2L ZSCAN26 PTP4A1 PHF3
NFX1 CAPN7 ZFP36L1 USP8 SFR1 PDCD6IP METTL21A SERPINB1 GORASP2 EIF4EBP1 TMEM9 RPS27L PNPT1 TMEM183A SDCBP PSAT1 MMAA GSK3B FBXW2 FBXL5 CDCA7 LUC7L CHKA ADAM17 TIA1
SPATA9 RHOBTB3 PSMD14 LRRC59 FRA10AC1 ATL3 SRSF11 DR1 ANKRD36B TXN TEX14 SOX12 RAD51C MAN2C1 ITFG2 DVL2 DDIT4 SLC39A9 PCM1 MRPL23 ERH SARAF RRM2B PANK2 IPO4
USP40 PDSS2 HSPA1L HSPA1A CCDC90B ZKSCAN8 VGF SLC39A5 HSPA4L GPN1 CUTA CCDC121 PCMT1 OSGIN1 H3C7 FAM117B CCDC148 C3 TRAF6 TNFRSF21 RAG1 MED17 HINT3 TTC33 TCFL5
SLC50A1 OSBPL8 C9orf85 APOA2 ABHD17B TMX4 FNDC3A ZNF644 TMEM106B TARS3 PTPN4 GTF2H2C CRY1 CISD1 ANXA7 ABCD3 URGCP UBE2D4 RNF138 PDK1 NKD1 GOLGA1 BRMS1L SLC25A36 RABGGTA
TFRC NUP54 CEP135 FOXJ3 SLC25A6 EIF4B ZFP91 TMEM259 POLR3G MKLN1 MBLAC2 LPXN BRCA1 RCOR3 NASP RHBDD1 IRF9 FBXO30 ASCC3 VAMP4 SPG11 ESRP2 EBAG9 KRIT1 HOMER1
